# TEAD3 (TEA domain transcription factor 3)

Organism: Homo sapiens
Source: RegNetwork

Targets (5):
YAP1, MYH7, VGLL1, CTBP2, WWTR1
